# mRNA 3'-end processing by stem-loop binding and cleavage

Organism: Bos taurus
Source: Gene Ontology annotations
Aspect: biological process
Evidence codes: IBA biological aspect of ancestor; IEA electronic annotation; ISS sequence or structural similarity

Any mRNA 3'-end processing that involves the binding to and cleavage of a stem-loop structure. For example, histone mRNAs contain a highly conserved stem-loop sequence at the 3' end of the mRNA with a 6 base pairs (bp) stem and a 4-nt loop. The mRNA is cleaved between these two elements, after the fourth or fifth nucleotide, which is typically an adenosine.

Genes annotated directly (4):
- CPSF2 (cleavage and polyadenylation specific factor 2): involved in, IEA; ISS; IBA
- CPSF3 (cleavage and polyadenylation specific factor 3): involved in, IEA; ISS; IBA
- LSM11 (LSM11, U7 small nuclear RNA associated): involved in, IBA; IEA
- SLBP (stem-loop histone mRNA binding protein): involved in, IBA

Identifier: GO:0006398
Parent terms: is a histone mRNA metabolic process; is a mRNA 3'-end processing
